Disease: colon carcinoma
Species: Caenorhabditis elegans
Database: Alliance of Genome Resources disease annotations
Description: A colon cancer that has material basis in abnormally proliferating cells derives from epithelial cells.
Identifier: DOID:1520
Synonyms: carcinoma of colon; colonic carcinoma
Parent terms: is a colon cancer; is a carcinoma
Child terms with annotated genes: colon adenocarcinoma (54)
Evidence codes: IEA electronic annotation

Associated genes (16):
- B0205.4 (L-Fucosyltransferase): implicated via orthology, IEA based on Fut1 (Rno); IEA based on Fut2 (Rno)
- ced-2 (Cell death abnormality protein 2;SH3 domain-containing protein): marker via orthology, IEA based on CRKL (Hsa)
- crt-1 (Calreticulin): implicated via orthology, IEA based on CALR (Hsa)
- efn-2 (Ephrin RBD domain-containing protein): implicated via orthology, IEA based on EFNB2 (Hsa)
- efn-3 (Ephrin RBD domain-containing protein): implicated via orthology, IEA based on EFNB2 (Hsa)
- efn-4 (Ephrin-4): implicated via orthology, IEA based on EFNB2 (Hsa)
- F21G4.1 (Solute carrier organic anion transporter family member): marker via orthology, IEA based on SLCO1B3 (Hsa)
- lin-45 (Raf homolog serine/threonine-protein kinase): implicated via orthology, IEA based on BRAF (Hsa)
- pha-4 (Defective pharyngeal development protein 4): marker via orthology, IEA based on FOXA1 (Hsa)
- set-16 (PHD-type domain-containing protein): marker via orthology, IEA based on KMT2D (Hsa)
- src-1 (Tyrosine protein-kinase src-1): marker via orthology, IEA based on SRC (Hsa)
- src-2 (Tyrosine protein-kinase src-2): marker via orthology, IEA based on SRC (Hsa)
- tyms-1 (Thymidylate synthase): implicated via orthology, IEA based on TYMS (Hsa)
- ubq-2 (Ubiquitin): marker via orthology, IEA based on UBA52 (Hsa)
- vab-2 (Ephrin RBD domain-containing protein): implicated via orthology, IEA based on EFNB2 (Hsa)
- Y32F6B.1 (Solute carrier organic anion transporter family member): marker via orthology, IEA based on SLCO1B3 (Hsa)

Further genes annotated to more specific terms (51):
- aap-1 (SH2 domain-containing protein)
- abhd-5.1 (Abhydrolase domain-containing protein abhd-5.1)
- abhd-5.2 (Abhydrolase domain-containing protein abhd-5.2)
- age-1 (Phosphatidylinositol 3-kinase age-1)
- agt-1 (Methylated-DNA--protein-cysteine methyltransferase)
- apr-1 (Adenomatous polyposis coli protein;Adenomatous polyposis coli protein-related protein 1)
- C02D5.4 (Glutathione S-transferase omega)
- C53B4.3 (Major facilitator superfamily (MFS) profile domain-containing protein)
- cah-5 (Putative carbonic anhydrase 5)
- ced-9 (Apoptosis regulator ced-9)
- chd-3 (Chromodomain-helicase-DNA-binding protein 3 homolog)
- cyp-44A1 (putative cytochrome P450 CYP44)
- eef-2 (Elongation factor 2)
- elt-1 (GATA-type domain-containing protein;Transcription factor elt-1)
- F56A4.3 (GST N-terminal domain-containing protein)
- F56A4.4 (GST N-terminal domain-containing protein)
- F59F5.3 (Protein kinase domain-containing protein)
- fecl-1 (FErroChelatase-Like)
- gst-1 (Glutathione S-transferase P)
- gst-10 (Glutathione S-transferase P 10;glutathione transferase)
- gst-23 (Glutathione S-transferase)
- gst-25 (Glutathione S-transferase)
- gst-41 (glutathione transferase)
- gst-44 (Glutathione S-transferase omega)
- gstk-1 (Glutathione S-transferase kappa 1)
- gstk-2 (Glutathione s-transferase kappa 2)
- gsto-1 (Glutathione transferase omega-1)
- gsto-2 (putative glutathione transferase omega-2)
- gsto-3 (GST N-terminal domain-containing protein;Glutathione-dependent dehydroascorbate reductase)
- hmg-1.2 (High mobility group protein 1.2)
- hmp-2 (Armadillo/beta-catenin-like repeat protein;Beta-catenin-like protein hmp-2)
- jmjd-3.2 (JmjC domain-containing protein)
- K03B8.6 (uncharacterized protein)
- kpc-1 (Furin-like protease kpc-1)
- let-418 (Protein let-418)
- lid-1 (AB hydrolase-1 domain-containing protein;Abhydrolase domain-containing protein lid-1)
- mek-1 (Dual specificity mitogen-activated protein kinase kinase mek-1)
- mix-1 (Mitotic chromosome and X-chromosome-associated protein mix-1)
- mpk-1 (Mitogen-activated protein kinase mpk-1)
- nex-2 (Annexin)
- pfas-1 (putative phosphoribosylformylglycinamidine synthase)
- rac-2 (Ras-related protein rac-2)
- rnst-2 (Ribonuclease T2 protein rnst-2)
- rnt-1 (Runt-related transcription factor rnt-1)
- rsp-1 (putative splicing factor, arginine/serine-rich 1)
- rsp-2 (putative splicing factor, arginine/serine-rich 2)
- sta-1 (Signal transducer and activator of transcription 1)
- ubr-5 (E3 ubiquitin-protein ligase UBR5)
- utx-1 (JmjC domain-containing protein)
- Y45G12C.3 (GST N-terminal domain-containing protein)
- zmp-5 (Peptidase metallopeptidase domain-containing protein)
